Organism: Homo sapiens
Source: LncTarD

Positively regulated targets (5):
- ABCA1 (ATP binding cassette subfamily A member 1): Atherosclerosis, promoter, lipid metabolic process(+); PMID 33578049
- RFX7 (regulatory factor X7): Atherosclerosis, ceRNA(miR-140-5p), lipid metabolic process(+); PMID 33578049
- PRKD3 (protein kinase D3): Prostate cancer, ceRNA(miR-1261), cell invasion(+);cell migration(+); PMID 27743381
- SREBF1 (sterol regulatory element binding transcription factor 1): Prostate cancer, ceRNA(miR-132-3P), cell growth(+); PMID 34052307
- HMGB1 (high mobility group box 1): Prostate cancer, ceRNA(miR-218-5p), cell proliferation(+);cell invasion(+);cell migration(+);apoptosis process(-); PMID 30569456

Negatively regulated targets (2):
- MIR106B (microRNA 106b): Epithelial ovarian carcinoma, sponge, tumorigenesis(+); PMID 28864116
- miR-140-5p: Atherosclerosis, sponge, lipid metabolic process(+); PMID 33578049

Targets, other relation (1):
- PRUNE2 (prune homolog 2 with BCH domain): Prostate cancer, RNA editing, tumor-suppressive function(+);RNA editing(+); PMID 26080435

Regulator (lncRNA or gene): PCA3 (prostate cancer associated 3)
